Organism: Homo sapiens
Source: ChEA3 tissue library, pancreas
Content: genes co-expressed with the factor in samples of this tissue

Co-expressed genes (300):
ZNF616 RP11-1113C11.2 AP004289.2 RP5-859I17.3 VN1R84P MTATP6P17 NIFKP8 MTCO2P11 RP11-50E11.2 TSTD2 RP11-382D8.3 COX6CP13 RP11-403E24.1 RP11-359H3.4 IDI2 C19orf18 ABCB4 RP11-697E2.6 MAP2K4 CNGB3 DENND4A ETV6 ZNF649 HIVEP1 PHF21A
LCOR HMGN1P2 FBXO38 RFX7 NCOA1 PDZK1P1 GPRIN3 STAU2 ZNF700 RP11-34H11.6 RP11-537I16.2 RP11-509P12.1 RP11-366M4.11 PRR14L KRTAP2-5P TECTA RP11-667K14.8 ZKSCAN7 TRIM33 RP4-713B5.2 RPL31P20 AP000641.1 RPS29P24 OR10D3 AC131056.6
RP11-50I19.1 RP11-392A14.9 PXK RP11-668G10.2 SLC8A3 KCNJ9 MTCYBP3 CIMAP1A ZC3H6 ZNF510 MTCO2P17 MTCO3P17 DNM1P24 RP11-505K9.4 PBRM1 AC005041.11 IFT88 SLC10A5 NUTM2HP SENP6 PCM1 RP11-374M1.10 NPM1P43 PELI2 RP1-298M8.1
TAS2R60 RP11-428P16.3 FAM117B TAB2 RP11-20I6.1 RP11-382B18.5 RC3H1 HSD17B3 SENP7 CBLB CTD-3233P19.7 ZNF681 SUPT20H RNF150 RSL24D1P8 H1-7 SEC24B RP11-382A20.1 RP11-797J4.1 ZNF415 BCL9P1 ZNF613 AC008074.1 HCG19P ZNF790
USF3 MAML3 PTH2R RP5-1073F15.1 GAB1 RP11-81B10.2 PDC EIF4A1P8 TET2 BRAF ZIK1 ZNF542P VEZF1 KB-1907C4.2 ASB15 KMT2C SMAD5 RP11-434C1.5 FAM184B RP1-102E24.6 ZNF14 RP11-834C11.7 PKDREJ EEF1A1P39 AC018638.1
ZFP28 ZNF610 RP11-710E1.1 MFSD1P1 RP5-901A4.4 ZNF175 OLA1P1 RP11-510D21.2 EYA3 RP5-1163L11.2 ARHGEF12 USP15 ZNF134 C1orf21 ZNF641 RP11-580P21.1 NPM1P30 MBD5 ZNF81 PABPC1P3 CNOT4 PIK3C3 CBLL1 OR5M14P ZNF253
IGLCOR22-2 APAF1 RP11-518K17.4 RP11-18B3.3 AC097499.2 RP11-45J1.1 HELZ GU182360.3 WDR19 NEBL RP11-182I10.1 MTND5P14 OR10D1P PAPOLG AC005262.4 RP11-507J18.1 RP11-328C8.2 SMAD1 RP11-17P16.2 PRDM2 FNDC7 DUX4L51 CHN2 RP11-368P15.2 KCNAB1
RPS4XP12 ARID2 DNAJC19P5 OR14K1 KIAA1958 RP11-427P5.3 RP11-393K12.4 NIPA2P1 RP11-811J10.1 LL0XNC01-177E8.2 RPL7P35 LRRC37A16P OR8B3 TCAIM ZNF608 SETBP1 AC063976.2 SATB1 GLUD1P4 HIVEP2 RP11-231C18.3 MTND3P17 ODF1 RUNX1T1 JAKMIP2
SRSF12 TULP2 RP11-852E15.1 RP11-512N21.1 SLC25A30 MPP7 NOXRED1 AP000687.1 TIMM8BP1 ZNF418 SOX5 RNF111 LONRF1 RPS2P41 CREB1 ZMYM4 METTL14 AC000362.1 CTC-493P15.2 VN1R82P AFF1 ZNF660 RP11-144M17.1 ZNF70P1 TMEM88
ARL2BPP1 OR5B10P RPL31P60 CRHBP SETD2 OR8A3P RICTOR R3HCC1L AC004893.10 RP11-511H9.3 MTND4LP16 TM6SF1 ZNF709 POLR2KP2 RIT1 DNAJC19P4 ARL15 HIGD1AP9 FOXP1 PIK3R1 FTHL18P RP5-937E21.1 AGPAT5P1 DNAJC19P6 KAT6A
RP11-775B15.3 ZNF836 PIAS1 RPS6P23 TMCC1 OR7E87P RP11-5K16.3 CLUHP6 AC062022.1 ARMC8 BHMT AC010731.6 CTB-60E11.12 RP11-445J14.1 WAC MTND4LP22 MARF1 RP11-85D18.1 KLF8P1 KCTD9P5 ZC3H12B ST3GAL6 RP11-88H1.1 AP000860.2 ATMIN
RP11-407N17.2 MAP1B RP11-244H3.4 MEIS1 HMGB1P45 ACNATP MTCO2P16 RP1-181J22.1 CCNG2P1 SNAP29 CYCSP8 RP11-334A14.2 CABS1 MTND2P2 EVI5 PLGLB1 RSBN1 ELF1 VN1R17P KLF3 TRMT112P1 CYB5D1 PCDHB18P ZNF615 ZNF816

Transcription factor: ZNF763 (zinc finger protein 763)
